Organism: Drosophila melanogaster
Source: Gene Ontology annotations
Aspect: molecular function
Evidence codes: IBA biological aspect of ancestor; IEA electronic annotation; ISS sequence or structural similarity

Genes annotated directly (1):
- Pfrx: enables, IEA; ISS; IBA

GO term: 6-phosphofructo-2-kinase activity
Catalysis of the reaction: beta-D-fructose 6-phosphate + ATP = beta-D-fructose 2,6-bisphosphate + ADP + 2 H+.
Identifier: GO:0003873
Parent terms: is a phosphofructokinase activity
